# ATMIN (ATM interactor)

Organism: Homo sapiens
Source: ChEA3 tissue library, colon
Content: genes co-expressed with the factor in samples of this tissue

Co-expressed genes (300):
PDS5A, MAPK1, PTPN11, NUP50, CAPRIN1, UHMK1, MTPN, CPNE3, POLR2B, STARD7, EXOC5, ZNF146, DCTN4, BAZ1B, TOPBP1, RYK, TOMM70, ZNF24, THAP12, DHX9, AGGF1, UBE3C, RFC1, BCLAF1, DDX21,
DCLRE1A, RBAK, SLC39A6, TRIM37, ZNF770, TMED8, SUPT16H, ICE1, ARPP19, STT3B, POLR2M, EIF3A, DESI2, LRPPRC, AHCTF1, DNM1L, CSNK2A1, RRP1B, MAP3K7, EIF4B, FBXO45, SLBP, BRD7, DHX40, SOCS7,
TYW3, UBFD1, FOXK2, DPY19L1, ATAD1, CBFB, ANKIB1, WDR82, SRSF1, FAM20B, IPO5, XPO5, IARS2, NUP133, TNPO3, TASOR2, RTL6, USP1, ZNF12, MOB1B, XRCC5, SMC3, CKAP5, IPO7, MIEF1,
TRIM35, ABCB10, CCT6A, RP11-598P20.3, PGAM5, TNPO1, CSNK2A2, TMX2P1, KIF11, ESYT2, GEMIN5, EIF3D, NOC3L, XRN2, CAMSAP1, YY1, TCAF1, PCGF6, CCNB3, THUMPD3, IARS1, WDCP, TXNRD3, SELENOI, NUP205,
HMGN4, TAF5, RBM27, TGS1, ZNF367, FYTTD1, RBM12, LRRC58, FZD6, NAA15, EEF1B2, NIPA1, TWF1, RRN3, MTMR4, TOP2B, ATP13A3, NEDD1, TRAF3, TMPO, SMARCC1, AGO1, BLTP2, ZNF664, PAPOLA,
PAFAH1B2, RPL12, ALKBH5, ZNF670, EIF3L, MTHFD2, PPP1CC, FAM199X, HECTD1, SNW1, RARS1, MAK16, NARS1, ALKBH8, WDHD1, SLC18B1, ST13, CUL4A, RPL6, UTP18, ZBTB39, CDCA4, OTUD4, RP11-155G14.5, SMARCAD1,
AGPAT5, ELP1, CCDC117, GPR180, VANGL1, SMIM13, GTF2I, CNOT6, ZMYM1, KDM1A, WDR43, SMG8, CFAP97, PPP4R2, RPL7, CUL1, ETF1, KLHDC10, ICMT, OPA1, TAF5L, RANBP2, CRKL, NSD1, GMPS,
NCAPD3, NOMO1, PHKA1, CDYL, USP22, KIF21A, TFDP1, TCP1, HMGXB4, MATR3, RACGAP1, ZFYVE9, AADAT, EPOP, KPNA6, SNRNP48, RBBP8, VPS41, PLEKHA8, CDC27, AP3M2, ABCE1, RAD23B, SRRD, ADO,
MSH2, CLTC, CENPF, EIF3E, G3BP2, LMBR1, MCMBP, CCDC43, POGK, TMEM181, KIAA1143, SPAST, YME1L1, RPA1, COPB1, AL022067.1, SET, PDCD2, XPOT, GTF3C3, SGPL1, LMNB2, CSE1L, MAP2K4, CDV3,
GTF2H3, MBTPS1, PRC1, ZFP91, ANXA7, PRKAR1A, ANAPC1, RNF6, PPP2CA, FBXO28, ZMYM4, ZBTB41, PTDSS1, PPP1R8, GTF3C4, CDC40, OSBPL8, WDR3, KDM3B, CAMSAP2, PRDM4, LSM11, MEX3D, TRIM33, EFR3A,
DNAJA2, HLCS, SERBP1, NUP160, UNG, EEF2, ZFP1, ADNP2, HEATR6, AC069282.6, SPIN1, TLK2, CDCA7L, MCM3, NF2, DNA2, RNMT, SFXN1, KLHL23, EI24, CCZ1, ZNF204P, EIF2AK4, KPNB1, CLPX,
UBA6, GRSF1, CDC7, TBC1D14, TMEM64, SS18L1, RCOR1, NUP153, APPL1, TXLNG, MAP6D1, POLR1B, TSN, EIF2S1, DUSP9, IMPACT, ZSCAN29, IMPDH2, PTPRU, MINAR1, NCAPD2, VKORC1L1, GATC, PKP4, WDR5
